Organism: Nakaseomyces glabratus CBS 138
Source: Gene Ontology annotations
Aspect: molecular function
Evidence codes: IEA electronic annotation

Genes annotated directly (1):
- CAGL0A00209g: contributes to, IEA

GO term: dolichyl-diphosphooligosaccharide-protein glycotransferase activity
Catalysis of the reaction: dolichyl diphosphooligosaccharide + protein L-asparagine = dolichyl diphosphate + a glycoprotein with the oligosaccharide chain attached by glycosylamine linkage to protein L-asparagine.
Identifier: GO:0004579
Synonyms: asparagine N-glycosyltransferase activity; dolichyl-diphosphooligosaccharide-protein glycosyltransferase activity; dolichyl-diphosphooligosaccharide:protein-L-asparagine oligopolysaccharidotransferase activity; dolichyldiphosphooligosaccharide-protein glycosyltransferase activity; dolichyldiphosphooligosaccharide-protein oligosaccharyltransferase activity; dolichyldiphosphoryloligosaccharide-protein oligosaccharyltransferase activity
Parent terms: is a oligosaccharyl transferase activity
